negative regulation of catecholamine secretion
Homo sapiens, Harmonizome dataset GO Biological Process Annotations 2025

Any process that stops, prevents, or reduces the frequency, rate or extent of the regulated release of a catecholamine. (Gene Ontology, GO_0033604)

Link: http://amigo.geneontology.org/amigo/term/GO:0033604
Set type: biological process
Association: gene-biological process associations from curated gene annotations
Measurement: association by literature curation

Genes (7):
- ADRA2B (adrenoceptor alpha 2B)
- SYT12 (synaptotagmin 12)
- CRH (corticotropin releasing hormone)
- ADRA2A (adrenoceptor alpha 2A)
- CHGA (chromogranin A)
- SYT4 (synaptotagmin 4)
- ADRA2C (adrenoceptor alpha 2C)
